Set: MP_ABNORMAL_CARTILAGINOUS_JOINT_MORPHOLOGY
Species: Mus musculus
Database: MSigDB 2026.2.Mm, Mammalian Phenotype Ontology
Description: any structural anomaly of any joint that lacks a joint cavity and involves bones that are joined together by either hyaline cartilage or fibrocartilage; there are two main types: synchondroses (or primary cartilaginous joints) where the bones are united by hyaline cartilage, and symphyses (or secondary cartilaginous joints) where the bones are united by a layer of fibrocartilage
Exact source: MP:0030875

Members (83):
Zic3 Gli2 Gas1 Npr3 Glrb Rai1 Cilk1 Zeb1 Tbx6 Nfix Phex Evc Bmp7 Hes7 Lasp1 Fgfrl1 Fgf9 Rspo2 Rxra Hspg2 Rgn Fgfr2 Flnb Aldh1a2 Ltbp3
Foxc1 Bmper Pax9 Dlx5 Norad Sall3 Rpl10a Gli3 Chrd Acan Rarg Fbln1 Eya1 Tbx1 Glg1 Satb2 Sox9 Bmp5 T Etl4 Ror2 Pth1r Arl6 Nkx3-2 Slc29a1
Pkd1 Pax1 Dlx6 Tshz1 Mesp2 Bmal1 Ank Col2a1 Trp63 Gulo Hoxa3 Dsg3 Mecom Rln1 Qrfpr Rara Sik3 Ky Traf4 Twsg1 Fgfr3 Ncdn Cav1 Clec3b Dmp1
Hoxa5 Nell1 Tbx18 Enpp1 Pfas Csgalnact1 Sox2 Gsc
